Gene list: Glycogen Storage Disease
Species: Homo sapiens
Database: Enrichr library GeDiPNet 2023
Set type: genes associated with a disease
Resource: http://gedipnet.bicnirrh.res.in/

Genes (38):
- ACE (angiotensin I converting enzyme)
- AGL (amylo-alpha-1,6-glucosidase and 4-alpha-glucanotransferase)
- ALDOA (aldolase, fructose-bisphosphate A)
- DBNL (drebrin like)
- ENO3 (enolase 3)
- EPM2A (EPM2A glucan phosphatase, laforin)
- FBP1 (fructose-bisphosphatase 1)
- FBP2 (fructose-bisphosphatase 2)
- G6PC1 (glucose-6-phosphatase catalytic subunit 1)
- GAA (alpha glucosidase)
- GBE1 (1,4-alpha-glucan branching enzyme 1)
- GYG1 (glycogenin 1)
- GYG2 (glycogenin 2)
- GYS1 (glycogen synthase 1)
- GYS2 (glycogen synthase 2)
- ITGB3BP (integrin subunit beta 3 binding protein)
- LAMP2 (lysosome associated membrane protein 2)
- LDHA (lactate dehydrogenase A)
- LDHB (lactate dehydrogenase B)
- NHLRC1 (NHL repeat containing E3 ubiquitin protein ligase 1)
- PFKL (phosphofructokinase, liver type)
- PFKM (phosphofructokinase, muscle)
- PGAM2 (phosphoglycerate mutase 2)
- PGK1 (phosphoglycerate kinase 1)
- PGM1 (phosphoglucomutase 1)
- PHKA1 (phosphorylase kinase regulatory subunit alpha 1)
- PHKA2 (phosphorylase kinase regulatory subunit alpha 2)
- PHKA2-AS1 (PHKA2 antisense RNA 1)
- PHKB (phosphorylase kinase regulatory subunit beta)
- PHKG1 (phosphorylase kinase catalytic subunit gamma 1)
- PHKG2 (phosphorylase kinase catalytic subunit gamma 2)
- PRKAG2 (protein kinase AMP-activated non-catalytic subunit gamma 2)
- PYGL (glycogen phosphorylase L)
- PYGM (glycogen phosphorylase, muscle associated)
- RBCK1 (RANBP2-type and C3HC4-type zinc finger containing 1)
- SLC37A4 (solute carrier family 37 member 4)
- TNNT2 (troponin T2, cardiac type)
- TRAPPC4 (trafficking protein particle complex subunit 4)
